Organism: Danio rerio
Source: FishEnrichr library GO Molecular Function 2018
Set type: genes annotated to a Gene Ontology molecular function

Genes (9):
gja8b, gja5b, cx36, gjd2b, cx55, panx1a, gja3, cx52, gja1b

Gene list: gap junction hemi-channel activity (GO:0055077)
